# positive regulation of spontaneous neurotransmitter secretion

Organism: Homo sapiens
Source: Gene Ontology annotations
Aspect: biological process
Evidence codes: IEA electronic annotation

Any process that activates or increases the frequency, rate or extent of spontaneous neurotransmitter secretion.

Genes annotated directly (1):
- STX1B (syntaxin 1B): involved in, IEA

Identifier: GO:1904050
Synonyms: positive regulation of stimulus-independent neurotransmitter secretion; up regulation of spontaneous neurotransmitter secretion; up regulation of stimulus-independent neurotransmitter secretion; up-regulation of spontaneous neurotransmitter secretion; up-regulation of stimulus-independent neurotransmitter secretion; upregulation of spontaneous neurotransmitter secretion
Parent terms: is a positive regulation of neurotransmitter secretion; is a regulation of spontaneous neurotransmitter secretion
Regulates: positively regulates spontaneous neurotransmitter secretion
